# Holocarboxylase synthetase deficiency

Organism: Homo sapiens
Source: Enrichr library Rare Diseases AutoRIF Gene Lists
Set type: genes associated with a disease
Resource: https://amp.pharm.mssm.edu/geneshot/

Genes (27):
- BTD (biotinidase)
- C3 (complement C3)
- C5 (complement C5)
- CBLB (Cbl proto-oncogene B)
- CBLC (Cbl proto-oncogene C)
- CTNS (cystinosin, lysosomal cystine transporter)
- CYP17A1 (cytochrome P450 family 17 subfamily A member 1)
- DNMT1 (DNA methyltransferase 1)
- EHMT1 (euchromatic histone lysine methyltransferase 1)
- HLCS (holocarboxylase synthetase)
- KIT (KIT proto-oncogene, receptor tyrosine kinase)
- MAK (male germ cell associated kinase)
- MCC (MCC regulator of Wnt signaling pathway)
- MECP2 (methyl-CpG binding protein 2)
- MMUT (methylmalonyl-CoA mutase)
- MSC (musculin)
- MT-ATP6 (mitochondrially encoded ATP synthase 6)
- PCCA (propionyl-CoA carboxylase subunit alpha)
- PCCB (propionyl-CoA carboxylase subunit beta)
- RPE (ribulose-5-phosphate-3-epimerase)
- SLC19A3 (solute carrier family 19 member 3)
- SLC22A5 (solute carrier family 22 member 5)
- SLC2A1 (solute carrier family 2 member 1)
- SP1 (Sp1 transcription factor)
- TNF (tumor necrosis factor)
- TYR (tyrosinase)
- UBC (ubiquitin C)
